MAZ
Homo sapiens, miEAA, NPInter mature

microRNAs (168):
hsa-miR-186-3p hsa-miR-1306-3p hsa-miR-3139 hsa-miR-513a-3p hsa-miR-485-3p hsa-miR-363-3p hsa-miR-18b-5p hsa-miR-4284 hsa-miR-2110 hsa-miR-1909-3p hsa-miR-3190-5p hsa-miR-423-5p hsa-miR-34a-3p hsa-miR-770-5p hsa-miR-449a hsa-miR-28-3p hsa-miR-378e hsa-miR-490-3p hsa-miR-3163 hsa-miR-876-3p hsa-miR-647 hsa-miR-937-3p hsa-miR-3166 hsa-miR-513c-5p hsa-miR-149-3p
hsa-miR-520a-3p hsa-miR-33a-3p hsa-miR-1976 hsa-miR-541-3p hsa-miR-608 hsa-miR-29a-3p hsa-miR-1972 hsa-miR-378i hsa-miR-1290 hsa-miR-29a-5p hsa-miR-3198 hsa-miR-212-5p hsa-miR-378f hsa-miR-1913 hsa-miR-378d hsa-miR-3202 hsa-miR-339-5p hsa-miR-6893-3p hsa-miR-296-3p hsa-miR-6884-5p hsa-miR-760 hsa-miR-1297 hsa-miR-3175 hsa-miR-10a-3p hsa-miR-762
hsa-miR-3179 hsa-miR-877-3p hsa-miR-205-5p hsa-miR-6835-3p hsa-miR-324-3p hsa-miR-3167 hsa-miR-4306 hsa-miR-4253 hsa-miR-130b-3p hsa-miR-514b-3p hsa-miR-378a-5p hsa-miR-432-3p hsa-miR-335-3p hsa-miR-493-5p hsa-miR-3169 hsa-miR-600 hsa-miR-30d-3p hsa-miR-614 hsa-miR-125b-2-3p hsa-miR-4308 hsa-miR-508-3p hsa-miR-1291 hsa-miR-331-3p hsa-miR-92a-1-5p hsa-miR-516b-3p
hsa-miR-18a-3p hsa-miR-371a-3p hsa-miR-761 hsa-miR-571 hsa-miR-3127-5p hsa-miR-185-3p hsa-miR-1180-3p hsa-miR-193b-3p hsa-miR-29b-2-5p hsa-miR-26b-3p hsa-miR-378h hsa-miR-328-3p hsa-miR-26a-2-3p hsa-miR-4281 hsa-miR-3122 hsa-miR-3148 hsa-miR-670-5p hsa-miR-1302 hsa-miR-34c-3p hsa-miR-1224-3p hsa-miR-32-3p hsa-miR-342-3p hsa-miR-4313 hsa-miR-4315 hsa-miR-136-3p
hsa-miR-1237-3p hsa-miR-3185 hsa-miR-346 hsa-miR-583 hsa-miR-2861 hsa-miR-27a-3p hsa-miR-4271 hsa-miR-30b-3p hsa-miR-513b-5p hsa-miR-4282 hsa-miR-330-3p hsa-miR-378b hsa-miR-4290 hsa-miR-422a hsa-miR-570-3p hsa-miR-3153 hsa-miR-365a-3p hsa-miR-4279 hsa-miR-615-3p hsa-miR-10b-3p hsa-miR-708-3p hsa-miR-92a-2-5p hsa-miR-1915-3p hsa-miR-1251-5p hsa-miR-942-5p
hsa-miR-4298 hsa-miR-211-3p hsa-miR-127-3p hsa-miR-3121-3p hsa-miR-378c hsa-miR-875-3p hsa-miR-423-3p hsa-miR-590-3p hsa-miR-1226-3p hsa-miR-4644 hsa-miR-3184-3p hsa-miR-491-3p hsa-miR-326 hsa-miR-33b-3p hsa-miR-665 hsa-miR-372-3p hsa-miR-874-3p hsa-miR-6504-3p hsa-miR-1236-3p hsa-miR-9-5p hsa-miR-1910-5p hsa-miR-890 hsa-miR-3064-3p hsa-miR-449b-3p hsa-miR-675-3p
hsa-miR-629-3p hsa-miR-147a hsa-miR-3182 hsa-miR-187-3p hsa-miR-370-3p hsa-miR-642a-5p hsa-miR-365b-3p hsa-miR-873-5p hsa-miR-543 hsa-miR-7-1-3p hsa-miR-410-3p hsa-miR-4292 hsa-miR-525-3p hsa-miR-744-3p hsa-miR-7-2-3p hsa-miR-29c-3p hsa-miR-34c-5p hsa-miR-3159
